psoriasis
Homo sapiens, DISEASES (Jensen lab), experiments channel; confidence from 1 to 5

A skin disease that is characterized by patches of thick red skin and silvery scales.

Identifier: DOID:8893
Synonyms: palmoplantaris pustulosis; PALMOPLANTAR PUSTULOSIS; Psoriases; pustular psoriasis 2; pustular psoriasis of palms and soles; pustulosis of palms and soles
Parent terms: is a autoimmune disease of skin and connective tissue; is a primary immunodeficiency disease; is a Papulosquamous Skin Diseases
Child terms with annotated genes: psoriatic arthritis (133)

Genes annotated directly: confidence 2, TIGA (173):
ACAD10 AGK ALDH2 ANKRD52 ANXA6 APOF ATP6V1G2 BBS7 BCL7C C10orf55 C1orf141 C6orf15 CA11 CAMK2G CAST CCDC69 CCNA2 CCNI2 CDC37 CDKAL1 CHCHD1 CLEC16A CNPY2 COQ10A CRCT1
CS CTF1 DBP DDX39B DENND11 DNM2 ERAP1 ERAP2 ETS1 EXOSC9 FAP FBXL19 FDX2 FKBP14 FLI1 FUT2 FYN GCA GPR160 GPX3 GRHL3 HLA-B HLA-C HSD3B7 ICAM1
ICAM3 ICAM4 ICAM5 IFIH1 IFNLR1 IL12B IL12RB2 IL13 IL22RA1 IL23A IL23R IL4 ILF3 KCNH7 KIF3A KPLCE KPRP LCE1B LCE1C LCE1D LCE1E LCE1F LCE2A LCE2B LCE2C
LCE2D LCE3A LCE3B LCE3C LCE3D LCE3E LCE4A LCE5A LTA LYRM9 MAMSTR MAPKAPK5 MCCD1 MICB MIP MRPL4 MUC21 MUC22 MUCL3 MYOM3 NABP2 NDST2 NFKBIA NFKBIL1 NOS2
NTN5 ORAI3 PAN2 PAPOLG PDE4A PHC3 PLAU PLCL2 PLEKHA8 POFUT4 POU5F1 PPIF PRM1 PRM2 PRM3 PRORP PRSS53 PSMA6 PSORS1C1 PUS10 QTRT1 RAD50 RASIP1 RAVER1 RDX
REL REV3L RMI2 RNF114 RNF145 RNF41 RPL18 RUNX3 SACK1E SCRN1 SEC24C SEC62 SEPTIN8 SETD1A SFTA2 SLC39A5 SLC44A2 SLC60A2 SLC9A8 SMARCC2 SMIM43 SNAI1 SOCS1 SPACA4 SPATA2
SPHK2 STAT2 STX1B STX4 TCF7L2 TIMELESS TNFAIP3 TNIP1 TNP2 TRAF3IP2 TRPC3 TYK2 UBLCP1 VARS2 VKORC1 WEE2 WIPF3 ZC3H12C ZGLP1 ZMIZ1 ZNF646 ZNF668 ZSWIM8

Genes annotated directly: confidence 1, TIGA (181):
CARD14, LCE6A, SGSH, MIX23, PLCB3, TOPORS, FUT1, FTO, RSPH3, INTS12, NCR3LG1, PDE1C, CADM3, TUBG2, GPR137, ABCC8, POLI, BCAT2, GSTCD, YPEL1, CCDC88B, HUS1B, EIF4A3, NXPE3, TTC33,
CCHCR1, GUCY1A1, CATSPERZ, IGF2BP2, HHEX, RIGI, ATXN2, PPP1R17, ZFYVE16, FAM151B, LCE1A, XCL1, CD86, YIPF2, UBE2L3, XCL2, TCF19, KIAA2013, TP63, ASCC3, GAA, SPRED2, TUBG1, PSORS1C2, RUNX1,
FKBP2, SLC26A11, IRF4, RIMBP3C, CASR, EXOC2, RNASEH2C, PRDX5, MUS81, CARM1, PCSK1, IFI16, AGTRAP, GART, IZUMO1, ITSN1, TMED1, BCKDK, ESRRA, NPPB, SCD, RAMP2, SIM1, CCDC116, SULT2B1,
TMC1, MED30, TRMT112, KAT5, SDF2L1, COBLL1, TAGAP, CWF19L1, MYL6, RETREG3, LNPEP, FGF23, NEUROD6, DONSON, CFL1, BAD, NPPA, RNF213, CAVIN1, NUDT22, SYNE2, YDJC, NDUFB6, SON, GRB14,
PYHIN1, CCND2, KCNJ11, DMRTA1, CRYZL1, ACO1, EBF1, MIIP, RPGRIP1L, TIGAR, TNFRSF8, PPP2R3C, EZH1, STARD6, TZMP1, PPIL2, KIF11, ESR2, KAT8, MFN2, ATP6V0A1, STAT3, GRIK2, PKD2L1, CCR10,
SLC45A1, RPS6KA4, PROX1, CSTA, C19orf38, FGF21, SNX32, IFNGR2, BLOC1S2, OSTM1, STAT5A, AIM2, FAM177A1, PSMC3IP, C18orf54, TIMM29, ERLIN1, P3H2, SLC35D1, KCNK4, ITPRID1, CNTNAP1, FNDC1, AP5B1, IFNAR1,
ARHGEF38, SLC30A8, B3GNT2, TMEM50B, DNAJC28, BRAP, PLOD1, ELMO1, CLCN6, OVOL1, EFEMP2, MTHFR, NUCB2, MLX, PLEKHH3, BPTF, PPP1R14B, MBD2, JAZF1, COG6, SEC63, NFKBIZ, VEGFB, DNAJC4, TRA2B,
C1orf167, EXOC6, ZCCHC24, FAM162A, THADA, CHUK

Further genes annotated to more specific terms (73):
- ACTR3B (actin related protein 3B)
- AGER (advanced glycosylation end-product specific receptor)
- AGPAT1 (1-acylglycerol-3-phosphate O-acyltransferase 1)
- ATF6B (activating transcription factor 6 beta)
- BRAT1 (BRCA1 associated ATM activator 1)
- C4A (complement C4A (Chido/Rodgers blood group))
- C4B (complement C4B (Chido/Rodgers blood group))
- C6orf136 (chromosome 6 open reading frame 136)
- CCDC71L (coiled-coil domain containing 71 like)
- CHST12 (carbohydrate sulfotransferase 12)
- CLEC5A (C-type lectin domain containing 5A)
- CLIC4 (CLIC family member 4)
- CNTNAP2 (contactin associated protein 2)
- CYP21A2 (cytochrome P450 family 21 subfamily A member 2)
- DHX16 (DEAH-box helicase 16)
- EEPD1 (endonuclease/exonuclease/phosphatase family domain containing 1)
- EGFL8 (EGF like domain multiple 8)
- FKBPL (FKBP prolyl isomerase like)
- FLOT1 (flotillin 1)
- GABBR1 (gamma-aminobutyric acid type B receptor subunit 1)
- GLI3 (GLI family zinc finger 3)
- GPSM3 (G protein signaling modulator 3)
- GRID2IP (Grid2 interacting protein)
- GRIFIN (galectin-related inter-fiber protein)
- HLA-DOB (major histocompatibility complex, class II, DO beta)
- HLA-DQA1 (major histocompatibility complex, class II, DQ alpha 1)
- HLA-DQA2 (major histocompatibility complex, class II, DQ alpha 2)
- HLA-DQB2 (major histocompatibility complex, class II, DQ beta 2)
- HLA-DRB1 (major histocompatibility complex, class II, DR beta 1)
- HLA-F (major histocompatibility complex, class I, F)
- HLA-G (major histocompatibility complex, class I, G)
- IER3 (immediate early response 3)
- INTS15 (integrator complex subunit 15)
- IQCE (IQ motif containing E)
- IQUB (IQ motif and ubiquitin domain containing)
- IRF1 (interferon regulatory factor 1)
- LFNG (LFNG O-fucosylpeptide 3-beta-N-acetylglucosaminyltransferase)
- MATCAP2 (microtubule associated tyrosine carboxypeptidase 2)
- MDC1 (mediator of DNA damage checkpoint 1)
- MGAM (maltase-glucoamylase)
- MOG (myelin oligodendrocyte glycoprotein)
- NOTCH4 (notch receptor 4)
- NRM (nurim)
- OR9A4 (olfactory receptor family 9 subfamily A member 4)
- P4HA2 (prolyl 4-hydroxylase subunit alpha 2)
- PBX2 (PBX homeobox 2)
- PCLO (piccolo presynaptic cytomatrix protein)
- PEX13 (peroxisomal biogenesis factor 13)
- PPP1R18 (protein phosphatase 1 regulatory subunit 18)
- PPT2 (palmitoyl-protein thioesterase 2)
- PRRT1 (proline rich transmembrane protein 1)
- PSMB8 (proteasome 20S subunit beta 8)
- PSMB9 (proteasome 20S subunit beta 9)
- RAMP3 (receptor activity modifying protein 3)
- RNF5 (ring finger protein 5)
- SDK1 (sidekick cell adhesion molecule 1)
- SLC22A4 (solute carrier family 22 member 4)
- SLC22A5 (solute carrier family 22 member 5)
- SNX13 (sorting nexin 13)
- TAP1 (transporter 1, ATP binding cassette subfamily B member)
- TAP2 (transporter 2, ATP binding cassette subfamily B member)
- TAS2R38 (taste 2 receptor member 38)
- TNXB (tenascin XB)
- TTYH3 (tweety family member 3)
- TUBB (tubulin beta class I)
- XRCC2 (X-ray repair cross complementing 2)
- ZDHHC4 (zDHHC palmitoyltransferase 4)
- ZFP57 (ZFP57 zinc finger protein)
- ZNF107 (zinc finger protein 107)
- ZNF12 (zinc finger protein 12)
- ZNF316 (zinc finger protein 316)
- ZNF680 (zinc finger protein 680)
- ZNF853 (zinc finger protein 853)
